sucrose alpha-glucosidase activity
Sus scrofa, Gene Ontology annotations

Catalysis of the reaction: sucrose + H2O = alpha-D-glucose + beta-D-fructose.

Identifier: GO:0004575
Synonyms: sucrose alpha-D-glucohydrolase activity
Parent terms: is a beta-fructofuranosidase activity; is a alpha-glucosidase activity
Aspect: molecular function
Evidence codes: IEA electronic annotation; ISS sequence or structural similarity

Genes annotated directly (1):
- SI (sucrase-isomaltase): enables, IEA; ISS
